protein urmylation
Drosophila melanogaster, Gene Ontology annotations

Covalent attachment of the ubiquitin-like protein URM1 to another protein.

Identifier: GO:0032447
Parent terms: is a protein modification by small protein conjugation
Aspect: biological process
Evidence codes: IBA biological aspect of ancestor; IEA electronic annotation; IMP mutant phenotype

Genes annotated directly (4):
- Ctu1 (Cytosolic thiouridylase subunit 1): involved in, IEA
- Ctu2 (Cytosolic thiouridylase subunit 2): involved in, IEA
- Uba4 (Ubiquitin-like activating enzyme 4): involved in, IMP PMID:26715182; IBA
- Urm1 (Ubiquitin-related modifier 1): involved in, IBA; IEA
